Organism: Gallus gallus
Source: Gene Ontology annotations
Aspect: biological process
Evidence codes: IBA biological aspect of ancestor

Genes annotated directly: involved in, IBA (4):
- KIF11 (kinesin family member 11)
- KIF12 (kinesin family member 12)
- KIF20B (kinesin family member 20B)
- KIF4B (kinesin family member 4B)

Further genes annotated to more specific terms (5):
- KIF23 (kinesin family member 23)
- LOC429032 (rac GTPase-activating protein 1-like)
- MAP10 (microtubule associated protein 10)
- PRC1 (protein regulator of cytokinesis 1)
- RACGAP1 (Rac GTPase activating protein 1)

GO term: spindle elongation
The cell cycle process in which the distance is lengthened between poles of the spindle.
Identifier: GO:0051231
Parent terms: is a microtubule-based process; is a cell cycle process; part of spindle organization; part of nuclear chromosome segregation
Child terms with annotated genes: mitotic spindle elongation (6)
